Organism: Homo sapiens
Source: Harmonizome dataset HMDB Metabolites of Enzymes
Set type: metabolite
Association: protein-metabolite associations by manual literature curation
Measurement: association by literature curation

Genes (108):
- AGK (acylglycerol kinase)
- AKAP13 (A-kinase anchoring protein 13)
- ARAF (A-Raf proto-oncogene, serine/threonine kinase)
- ARHGAP29 (Rho GTPase activating protein 29)
- ARHGAP45 (Rho GTPase activating protein 45)
- ARHGEF2 (Rho/Rac guanine nucleotide exchange factor 2)
- ARHGEF28 (Rho guanine nucleotide exchange factor 28)
- AWAT1 (acyl-CoA wax alcohol acyltransferase 1)
- AWAT2 (acyl-CoA wax alcohol acyltransferase 2)
- BRAF (B-Raf proto-oncogene, serine/threonine kinase)
- CDC42BPA (CDC42 binding protein kinase alpha)
- CDC42BPB (CDC42 binding protein kinase beta)
- CDC42BPG (CDC42 binding protein kinase gamma)
- CDIPT (CDP-diacylglycerol--inositol 3-phosphatidyltransferase)
- CDS1 (CDP-diacylglycerol synthase 1)
- CDS2 (CDP-diacylglycerol synthase 2)
- CEL (carboxyl ester lipase)
- CHPT1 (choline phosphotransferase 1)
- CIT (citron rho-interacting serine/threonine kinase)
- DAGLA (diacylglycerol lipase alpha)
- DAGLB (diacylglycerol lipase beta)
- DEF8 (differentially expressed in FDCP 8 homolog)
- DGAT1 (diacylglycerol O-acyltransferase 1)
- DGAT2 (diacylglycerol O-acyltransferase 2)
- DGAT2L6 (diacylglycerol O-acyltransferase 2 like 6)
- DGKA (diacylglycerol kinase alpha)
- DGKB (diacylglycerol kinase beta)
- DGKD (diacylglycerol kinase delta)
- DGKE (diacylglycerol kinase epsilon)
- DGKG (diacylglycerol kinase gamma)
- DGKH (diacylglycerol kinase eta)
- DGKI (diacylglycerol kinase iota)
- DGKK (diacylglycerol kinase kappa)
- DGKQ (diacylglycerol kinase theta)
- GAL3ST1 (galactose-3-O-sulfotransferase 1)
- GMIP (GEM interacting protein)
- KSR1 (kinase suppressor of ras 1)
- KSR2 (kinase suppressor of ras 2)
- LIPC (lipase C, hepatic type)
- LIPE (lipase E, hormone sensitive type)
- LIPF (lipase F, gastric type)
- LIPG (lipase G, endothelial type)
- LPL (lipoprotein lipase)
- MOGAT1 (monoacylglycerol O-acyltransferase 1)
- MOGAT2 (monoacylglycerol O-acyltransferase 2)
- MOGAT3 (monoacylglycerol O-acyltransferase 3)
- MYO9B (myosin IXB)
- PCYT1A (phosphate cytidylyltransferase 1A, choline)
- PGS1 (phosphatidylglycerophosphate synthase 1)
- PITPNM1 (phosphatidylinositol transfer protein membrane associated 1)
- PLCB1 (phospholipase C beta 1)
- PLCB2 (phospholipase C beta 2)
- PLCB3 (phospholipase C beta 3)
- PLCB4 (phospholipase C beta 4)
- PLCD1 (phospholipase C delta 1)
- PLCD3 (phospholipase C delta 3)
- PLCD4 (phospholipase C delta 4)
- PLCE1 (phospholipase C epsilon 1)
- PLCG1 (phospholipase C gamma 1)
- PLCG2 (phospholipase C gamma 2)
- PLCH1 (phospholipase C eta 1)
- PLCH2 (phospholipase C eta 2)
- PLCZ1 (phospholipase C zeta 1)
- PLEKHM1 (pleckstrin homology and RUN domain containing M1)
- PLEKHM3 (pleckstrin homology domain containing M3)
- PLPP1 (phospholipid phosphatase 1)
- PLPP2 (phospholipid phosphatase 2)
- PLPP3 (phospholipid phosphatase 3)
- PNLIP (pancreatic lipase)
- PNLIPRP1 (pancreatic lipase related protein 1)
- PNLIPRP2 (pancreatic lipase related protein 2 (gene/pseudogene))
- PNLIPRP3 (pancreatic lipase related protein 3)
- PNPLA2 (patatin like domain 2, triacylglycerol lipase)
- PNPLA3 (patatin like domain 3, 1-acylglycerol-3-phosphate O-acyltransferase)
- PNPLA4 (patatin like domain 4, phospholipase and triacylglycerol lipase)
- PRKCA (protein kinase C alpha)
- PRKCB (protein kinase C beta)
- PRKCD (protein kinase C delta)
- PRKCE (protein kinase C epsilon)
- PRKCG (protein kinase C gamma)
- PRKCH (protein kinase C eta)
- PRKCI (protein kinase C iota)
- PRKCQ (protein kinase C theta)
- PRKCZ (protein kinase C zeta)
- PRKD1 (protein kinase D1)
- PRKD2 (protein kinase D2)
- PRKD3 (protein kinase D3)
- RAF1 (Raf-1 proto-oncogene, serine/threonine kinase)
- RAPGEF2 (Rap guanine nucleotide exchange factor 2)
- RASGRP1 (RAS guanyl releasing protein 1)
- RASGRP2 (RAS guanyl releasing protein 2)
- RASGRP4 (RAS guanyl releasing protein 4)
- RASSF1 (Ras association domain family member 1)
- ROCK1 (Rho associated coiled-coil containing protein kinase 1)
- ROCK2 (Rho associated coiled-coil containing protein kinase 2)
- SGMS1 (sphingomyelin synthase 1)
- SGMS2 (sphingomyelin synthase 2)
- SLC27A1 (solute carrier family 27 member 1)
- STAC3 (SH3 and cysteine rich domain 3)
- TNS2 (tensin 2)
- TRPC3 (transient receptor potential cation channel subfamily C member 3)
- TRPC6 (transient receptor potential cation channel subfamily C member 6)
- TRPC7 (transient receptor potential cation channel subfamily C member 7)
- UNC13A (unc-13 homolog A)
- UNC13B (unc-13 homolog B)
- UNC13C (unc-13 homolog C)
- VAV2 (vav guanine nucleotide exchange factor 2)
- VAV3 (vav guanine nucleotide exchange factor 3)

Set: DG(24:0/0:0/20:1n9)
Link: http://www.hmdb.ca/metabolites/HMDB56116
